Organism: Saccharomyces cerevisiae S288C
Source: Alliance of Genome Resources disease annotations
Evidence codes: IEA electronic annotation

Associated genes (2):
- SEC9 (Sec9p): implicated via orthology, IEA based on Snap29 (Mmu)
- SPO20 (Spo20p): implicated via orthology, IEA based on SNAP29 (Hsa), Snap29 (Mmu)

Disease: CEDNIK syndrome
A syndrome that has material basis in homozygous mutation in the SNAP29 gene and characterized by a unique constellation of clinical manifestations including microcephaly, severe neurologic impairment, psychomotor retardation, failure to thrive, facial dysmoprhism, palmoplantar keratoderma and late-onset ichthyosis.
Identifier: DOID:0060337
Synonyms: cerebral dysgenesis, neuropathy, ichthyosis and keratoderma syndrome; cerebral dysgenesis, neuropathy, ichthyosis, and palmoplantar keratoderma syndrome
Parent terms: is a autosomal recessive disease; is a palmoplantar keratosis; is a Neurocutaneous Syndromes
